Organism: Homo sapiens
Source: miEAA, NPInter precursor

microRNAs (7):
- hsa-mir-148a
- hsa-mir-148b
- hsa-mir-181c
- hsa-mir-181d
- hsa-mir-24-1
- hsa-mir-411
- hsa-mir-6838

microRNA set: NONHSAG003589
